# 15897868-Table2d

Organism: Homo sapiens
Source: Harmonizome dataset GeneSigDB Published Gene Signatures
Set type: PubMedID
Association: gene-PubMedID associations by PubMedID of publication reporting gene signature
Measurement: association by data aggregation

Genes (7):
MARCKS, HMOX1, NQO1, GSTA4, HSPA1B, MAP2K6, DMD

Study: PMID:15897868
Link: http://genesigdb.org/genesigdb/signaturedetail.jsp?signatureId=15897868-Table2d
